# microtubule plus end polymerase activity

Organism: Schizosaccharomyces pombe
Source: Gene Ontology annotations
Aspect: molecular function
Evidence codes: EXP inferred from experiment; IBA biological aspect of ancestor; IDA direct assay; IEA electronic annotation

Catalysis of the transfer of tubulin dimers to the plus end of a microtubule. The reaction is reversible depending on the availability of dimers.

Genes annotated directly (2):
- dis1 (TOG/XMAP215 microtubule plus end tracking polymerase Dis1): enables, EXP PMID:31618856; IEA; IBA
- alp14 (microtubule polymerase alp14): enables, IDA PMID:22696680; EXP PMID:31618856; IEA; IBA

Identifier: GO:0061863
Parent terms: is a transferase activity; is a catalytic activity, acting on a protein
